PMC2939656__F4
Homo sapiens, Harmonizome dataset PFOCR Pathway Figure Associations 2024

Complement/Coagulation pathway activation (Pathway Figure Optical Character Recognition, )

Study: PMC2939656
Link: https://pfocr.wikipathways.org/figures/PMC2939656__F4.html
Set type: pathway
Association: protein-pathway associations extracted from figures in published literature
Measurement: association by literature curation

Genes (31):
F5 KLKB1 F3 PROS1 CR1 THBD C4A F11 VWF CR2 C7 C2 F10 A2M C6 F7 F8 PLAT F12 PLG C9 PLAU CPB2 F2 C3AR1
F9 CD59 PLAUR C4B PROC F2R
